Organism: Mus musculus
Source: MSigDB 2026.2.Mm, GO molecular function

Members (25):
Gh, Hsd17b7, Prl, Prl2a1, Prl2b1, Prl2c1, Prl2c2, Prl2c3, Prl2c5, Prl3b1, Prl3c1, Prl3d1, Prl3d2, Prl3d3, Prl4a1, Prl5a1, Prl6a1, Prl7a1, Prl7a2, Prl7b1, Prl7c1, Prl7d1, Prl8a6, Prl8a8, Prl8a9

Set: GOMF_PROLACTIN_RECEPTOR_BINDING
prolactin receptor binding
Exact source: GO:0005148
